Organism: Pseudomonas aeruginosa PAO1
Source: Gene Ontology annotations
Aspect: molecular function
Evidence codes: IEA electronic annotation

Genes annotated directly (2):
- PA1779: enables, IEA
- napA: enables, IEA

GO term: nitrate reductase (cytochrome) activity
Catalysis of the reaction: 2 Fe(II)-[cytochrome] + nitrate + 2 H+ = 2 Fe(III)-[cytochrome] + nitrite + H2O.
Identifier: GO:0050140
Parent terms: is a nitrate reductase activity; is a oxidoreductase activity, acting on a heme group of donors, nitrogenous group as acceptor
